FGFR2 (fibroblast growth factor receptor 2)
Homo sapiens, KEA3, PhosphoNetworks.rawKSI library

Content: substrates found on protein microarrays (PhosphoNetworks)

Substrates (120):
AADAT, ACAP2, AFF4, ALDOC, ARIH2, ASCC1, BCL3, CARHSP1, CBL, CDK2AP1, CENPS, CEP250, CIAO1, CKM, CRK, CSDC2, CSDE1, CSRP1, CSRP3, CTBP1, CTTN, CYB5B, DDX39A, DDX4, DNAJB2,
DYNC1I1, EIF4B, EIF4ENIF1, EIF4H, ERCC6L, ETV4, ETV7, FIP1L1, FOXN3, GPBP1, GPBP1L1, HHAT, IARS2, IRF8, KCNIP4, KHDRBS1, KHDRBS2, KHNYN, LARP6, LAS1L, LDB2, LIG1, LRRFIP1, LUZP1, LZTS3,
MDM4, MED16, MIS18BP1, MLX, MTA1, MYRF, NFATC4, NMI, NSUN3, NUCLEOLIN, NUDT4, NUP133, OAS1, PAGE4, PDLIM5, PDS5A, PITX1, PKM, PLG, PNCK, PRKAR1A, PSMC3, R3HDM2, RAB18, RABL3,
RAD51D, RAP1A, RBM17, RBPJ, RBPMS, RIPK3, RNF8, RUVBL2, SERBP1, SMAD4, SNUPN, SOX10, SSX2, SSX3, SSX4, SUMO4, TAGLN2, TCF3, TDP2, TERF2IP, TOX, TRIM27, TRIP10, TRMO, TSC22D4,
U2AF1, UBE2I, UBE2K, UBE2L3, UBXN1, UHMK1, UTP18, WDR45B, XG, XRCC1, XRCC4, ZDHHC5, ZHX1, ZHX3, ZNF28, ZNF397, ZNF428, ZNF765, ZNF784, ZYX
